Organism: Homo sapiens
Source: Probes & Drugs

Targets (11):
- CA1 (carbonic anhydrase 1): biochemical pActivity 5.44
- CA12 (carbonic anhydrase 12): biochemical pActivity 7.89
- CA13 (carbonic anhydrase 13): biochemical pActivity 7.18
- CA14 (carbonic anhydrase 14): biochemical pActivity 7.89
- CA2 (carbonic anhydrase 2): biochemical pActivity 7.85
- CA4 (carbonic anhydrase 4): biochemical pActivity 6.08
- CA5A (carbonic anhydrase 5A): biochemical pActivity 6.17
- CA5B (carbonic anhydrase 5B): biochemical pActivity 7.75
- CA6 (carbonic anhydrase 6): biochemical pActivity 6.18
- CA7 (carbonic anhydrase 7): biochemical pActivity 7.72
- CA9 (carbonic anhydrase 9): biochemical pActivity 7.75

Compound: PD005746
